# decreased neural crest cell proliferation

Organism: Mus musculus
Source: Mouse Genome Informatics, Mammalian Phenotype annotations of single-gene genotypes

reduced ability of the transient and migratory group of cells that emerge from the dorsal region of the neural tube and migrate to many peripheral locations to form various tissues of the adult to undergo rapid expansion by cell division

Genes whose perturbation gives this phenotype (1):
- Arb2a (ARB2 cotranscriptional regulator A): Arb2a<Tg(Tyr)TpNpin>/Arb2a<Tg(Tyr)TpNpin> PMID:29311329

Further genes annotated to more specific terms (2):
Phox2b, Tcof1

Identifier: MP:0012741
Synonyms: decreased NCC proliferation; reduced NCC proliferation; reduced neural crest cell proliferation
Parent terms: is a decreased cell proliferation; is a abnormal neural crest cell proliferation
Child terms with annotated genes: decreased cranial neural crest cell proliferation (1); decreased enteric neural crest cell proliferation (1)
